abnormal langerhans cell number
Mus musculus (genes given as human orthologs), Harmonizome dataset MPO Gene-Phenotype Associations

anomaly in the number of stellate dendritic cells of myeloid origin, that appear clear on light microscopy and has a dark-staining, indented nucleus and characteristic inclusions (Birbeck granules) in the cytoplasm; Langerhans cells are found principally in the stratum spinosum of the epidermis, but they also occur in other stratified epithelia and have been identified in the lung, lymph nodes, spleen, and thymus (Mammalian Phenotype Ontology, MP_0013411)

Link: http://www.informatics.jax.org/searches/Phat.cgi?id=MP:0013411
Set type: phenotype
Association: gene-phenotype associations from phenotyping studies of knockout mice
Measurement: association by various assays depending on phenotype

Genes (9):
ITGB6 RUNX3 TGFB1 CSF1R CD207 TNFSF11 CSF1 CLEC10A IL34
